Organism: Dictyostelium discoideum
Source: Gene Ontology annotations
Aspect: biological process
Evidence codes: ISS sequence or structural similarity

Genes annotated directly (1):
- cchl (cytochrome c heme-lyase): acts upstream of or within, ISS

GO term: cytochrome c-heme linkage
The linkage of cytochromes and other heme proteins to heme.
Identifier: GO:0018063
Synonyms: cytochrome c-haem linkage
Parent terms: is a protein-heme linkage; is a cytochrome complex assembly
